Dennd6a
Mus musculus, miEAA, miRTarBase mature

microRNAs (11):
mmu-miR-1199-5p, mmu-miR-139-5p, mmu-miR-15a-5p, mmu-miR-1843b-5p, mmu-miR-223-3p, mmu-miR-3082-5p, mmu-miR-340-5p, mmu-miR-5135, mmu-miR-759, mmu-miR-764-3p, mmu-miR-804
